GO term: fatty-acyl-CoA binding
Species: Candida tropicalis MYA-3404
Database: Gene Ontology annotations
Description: Binding to a fatty-acyl-CoA, any derivative of coenzyme A in which the sulfhydryl group is in thiolester linkage with a fatty acyl group.
Identifier: GO:0000062
Synonyms: fatty-acyl-coenzyme A binding
Parent terms: is a acyl-CoA binding; is a fatty acid derivative binding
Aspect: molecular function
Evidence codes: IEA electronic annotation

Genes annotated directly (1):
- CTRG_02393 (uncharacterized protein): enables, IEA
